# KDM5A (lysine demethylase 5A) (part 2 of 3)

Organism: Homo sapiens
Source: TFLink, small- and large-scale evidence

Targets, continued:
GTF2H2C, GTF2H3, GTF2H4, GTF2H5, GTF2I, GTF3C1, GTF3C2, GTF3C3, GTF3C4, GTF3C5, GTF3C6, GTPBP10, GTPBP2, GTPBP3, GTPBP4, GTPBP8, GTSE1, GUCA2B, GUCD1, GUF1, GUK1, GUSB, GVQW3, GYS1, GZF1,
H1-0, H1-10, H1-5, H2AC11, H2AC12, H2AC25, H2AZ1, H2AZ2, H2BC12, H2BC14, H2BC17, H2BC26, H2BC4, H2BC9, H3-3A, H3C1, H4C1, HABP4, HACD2, HACE1, HACL1, HADH, HADHA, HADHB, HAGH,
HAPLN1, HAPSTR1, HARBI1, HARS1, HARS2, HAS3, HASPIN, HAT1, HAUS1, HAUS2, HAUS3, HAUS5, HAUS6, HAUS7, HAUS8, HAVCR2, HAX1, HBP1, HBS1L, HCCS, HCFC1, HCFC1R1, HCFC2, HDAC1, HDAC10,
HDAC11, HDAC3, HDAC4, HDAC5, HDAC6, HDAC8, HDDC3, HDGF, HDGFL2, HDHD2, HDHD5, HDIP1, HDLBP, HEATR1, HEATR5A, HEATR5B, HEATR6, HECTD1, HECTD2, HECTD3, HECTD4, HELLS, HELQ, HEMK1, HEMK2,
HENMT1, HERC1, HERC3, HERC4, HERC5, HERPUD1, HERPUD2, HES4, HEXA, HEXB, HEXD, HEXIM1, HEXIM2, HEY1, HGH1, HGS, HIBADH, HIBCH, HIF1A, HIF1AN, HIGD1A, HIGD2A, HIGD2B, HIKESHI, HILPDA,
HINFP, HINT1, HINT2, HINT3, HIPK1, HIRA, HIRIP3, HIVEP1, HJURP, HKDC1, HLA-A, HLCS, HLTF, HM13, HMBOX1, HMBS, HMG20A, HMGB1, HMGB2, HMGB3, HMGCL, HMGCR, HMGCS1, HMGN1, HMGN2,
HMGN4, HMGXB3, HMGXB4, HMMR, HMOX2, HNF4G, HNRNPA0, HNRNPA1, HNRNPA3, HNRNPAB, HNRNPC, HNRNPD, HNRNPDL, HNRNPF, HNRNPH2, HNRNPK, HNRNPL, HNRNPLL, HNRNPR, HNRNPUL1, HNRNPUL2, HNRNPUL2-BSCL2, HOMER2, HOOK2, HOPX,
HOXA5, HOXA6, HOXB3, HOXC10, HOXC12, HOXD12, HPF1, HPRT1, HPS1, HPS4, HPS5, HPS6, HROB, HS2ST1, HSBP1, HSCB, HSD11B1L, HSD17B1, HSD17B10, HSD17B12, HSD17B14, HSD17B4, HSD17B6, HSD17B8, HSDL1,
HSDL2, HSF1, HSF2BP, HSP90AA1, HSP90AB1, HSP90B1, HSPA12A, HSPA13, HSPA14, HSPA1A, HSPA1B, HSPA4, HSPA4L, HSPA5, HSPA6, HSPA8, HSPA9, HSPB6, HSPB9, HSPBAP1, HSPBP1, HSPD1, HSPE1, HSPE1-MOB4, HSPH1,
HTATSF1, HTD2, HTR1E, HTRA2, HTT, HUS1, HYAL2, HYAL3, HYCC2, HYKK, HYOU1, HYPK, IARS1, IARS2, IBA57, IBTK, ICA1L, ICAM5, ICE1, ICE2, ICMT, ID2, IDE, IDH1, IDH3A,
IDH3B, IDH3G, IDI1, IDNK, IDUA, IER2, IER3IP1, IER5L, IFI16, IFI27L1, IFI35, IFNAR1, IFRD1, IFRD2, IFT122, IFT140, IFT172, IFT20, IFT22, IFT38, IFT43, IFT46, IFT52, IFT54, IFT56,
IFT70A, IFT70B, IFT74, IFT80, IFT81, IFT88, IFTAP, IGDCC3, IGDCC4, IGF2R, IGFL2, IGFLR1, IGHMBP2, IGHV1-45, IGKC, IGLJ7, IGLV2-33, IGLV4-69, IGSF9, IGSF9B, IHH, IK, IKBIP, IKBKB, IKBKE,
IKBKG, IKZF2, IKZF4, IKZF5, IL10RB, IL13RA2, IL17RD, IL18R1, IL1R1, IL23A, IL4I1, IL5, IL5RA, ILF2, ILF3, ILK, ILKAP, ILRUN, IMMP1L, IMMP2L, IMMT, IMP3, IMP4, IMPA1, IMPACT,
IMPDH2, INAFM1, INCENP, ING1, ING3, ING4, ING5, INHBA, INIP, INKA1, INKA2, INO80, INO80B, INO80B-WBP1, INO80C, INO80D, INO80E, INPP5B, INPP5E, INPP5K, INSIG2, INTS1, INTS11, INTS12, INTS13,
INTS14, INTS15, INTS2, INTS3, INTS4, INTS5, INTS6, INTS7, INTS8, INTS9, INTU, INVS, IP6K1, IPO11, IPO13, IPO4, IPO7, IPO8, IPO9, IPPK, IQANK1, IQCB1, IQCC, IQCE, IQCF2,
IQCH, IQCJ, IQCJ-SCHIP1, IQCK, IQGAP3, IQSEC1, IRAK1BP1, IREB2, IRF2BP1, IRF3, IRF6, IRGM, IRGQ, IRX3, ISCA1, ISCA2, ISCU, ISG15, ISG20L2, ISLR2, ISOC1, ISOC2, IST1, ISY1, ITCH,
ITFG2, ITGA10, ITGA2B, ITGA3, ITGA5, ITGA6, ITGA7, ITGA9, ITGAE, ITGAV, ITGB1BP1, ITGB3BP, ITGB4, ITGB5, ITGB6, ITK, ITPA, ITPKC, ITPR1, ITPRIP, ITPRIPL2, ITSN1, ITSN2, IVD, IWS1,
IZUMO1, IZUMO4, JADE1, JAG1, JAGN1, JARID2, JKAMP, JMJD1C, JMJD4, JMJD6, JMJD8, JMY, JOSD2, JPT1, JRK, JTB, JUN, JUP, KANK1, KANSL1, KANSL2, KANTR, KARS1, KAT14, KAT2A,
KAT5, KAT6A, KAT6B, KAT7, KAT8, KATNAL1, KATNB1, KATNBL1, KATNIP, KAZALD1, KBTBD3, KBTBD4, KBTBD6, KBTBD7, KBTBD8, KCMF1, KCNAB3, KCNC3, KCNC4, KCND1, KCNE1, KCNH1, KCNH8, KCNJ11, KCNJ15,
KCNK17, KCNK5, KCNK9, KCNN2, KCNN3, KCTD10, KCTD15, KCTD16, KCTD2, KCTD20, KCTD21, KCTD3, KCTD5, KCTD7, KCTD9, KDELR2, KDF1, KDM1A, KDM2A, KDM3B, KDM4A, KDM4C, KDM4D, KDM5A, KDM5B,
KDM5C, KDM5D, KDM6A, KDM8, KDSR, KEAP1, KGD4, KHDC4, KHK, KHNYN, KHSRP, KIAA0319L, KIAA0586, KIAA0753, KIAA0825, KIAA1143, KIAA1191, KIAA1328, KIAA1586, KIAA1671, KIAA1958, KIAA2013, KICS2, KIDINS220, KIF11,
KIF13A, KIF14, KIF15, KIF18A, KIF18B, KIF1B, KIF1C, KIF20A, KIF20B, KIF21A, KIF22, KIF23, KIF2C, KIF3B, KIF3C, KIF4A, KIF5B, KIF5C, KIF7, KIF9, KIFAP3, KIFBP, KIFC1, KIFC2, KIFC3,
KIN, KIZ, KLC1, KLC2, KLC4, KLF10, KLF11, KLF15, KLF6, KLHDC1, KLHDC10, KLHDC2, KLHDC3, KLHDC4, KLHDC8B, KLHDC9, KLHL11, KLHL12, KLHL17, KLHL18, KLHL20, KLHL22, KLHL23, KLHL24, KLHL26,
KLHL27, KLHL28, KLHL3, KLHL36, KLHL42, KLHL7, KLHL9, KLK4, KLRG1, KMT2A, KMT2B, KMT2D, KMT2E, KMT5A, KMT5B, KNL1, KNOP1, KNSTRN, KNTC1, KPNA1, KPNA2, KPNA3, KPNA5, KPNA6, KPNB1,
KPTN, KRABD2, KRABD4, KRABD5, KRAS, KRCC1, KRIT1, KRR1, KRT10, KRT10-AS1, KRT18, KRT222, KRT26, KRT35, KRT73, KRT8, KRTAP12-3, KRTAP16-1, KRTAP5-5, KRTAP8-1, KRTCAP2, KSR1, KSR2, KTI12, KXD1,
KYAT1, KYNU, L2HGDH, L3HYPDH, L3MBTL2, L3MBTL3, LACC1, LACTB, LACTB2, LAIR1, LAMA2, LAMA4, LAMC2, LAMP1, LAMTOR1, LAMTOR2, LAMTOR3, LAMTOR4, LAMTOR5, LANCL1, LANCL2, LAP3, LAPTM4A, LARP4, LARP4B,
LARP7, LARS1, LARS2, LAS1L, LATS1, LAYN, LBHD1, LBR, LCA5L, LCLAT1, LCMT1, LCMT2, LCORL, LDAF1, LDAH, LDB1, LDHB, LDHD, LEMD2, LEMD3, LENG8, LEO1, LEPROTL1, LETM1, LETM2,
LETMD1, LGALS8, LGMN, LHPP, LIAS, LIAT1, LIG1, LIG3, LIG4, LIMD1, LIMK2, LIMS1, LIN37, LIN52, LIN54, LIN7C, LIN9, LINGO2, LINS1, LIPA, LIPE, LIPH, LIPT1, LIPT2, LLGL1,
LLGL2, LLPH, LMAN1, LMAN2, LMAN2L, LMBR1L, LMBRD2, LMF1, LMF2, LMLN, LMNA, LMNB1, LMNB2, LMNTD1, LMTK2, LMTK3, LNP1, LNPK, LNX2, LOC102724594, LOC112694756, LOC441493, LOC645967, LONP1, LONP2,
LPAR6, LPCAT4, LPGAT1, LPIN3, LPXN, LRBA, LRCH1, LRCH3, LRCH4, LRFN4, LRGUK, LRIF1, LRIG2, LRIG3, LRMDA, LRP1, LRP10, LRP11, LRP12, LRP2BP, LRP3, LRPAP1, LRPPRC, LRR1, LRRC1,
LRRC14, LRRC23, LRRC24, LRRC27, LRRC28, LRRC37A3, LRRC37B, LRRC40, LRRC41, LRRC45, LRRC46, LRRC47, LRRC49, LRRC57, LRRC58, LRRC59, LRRC61, LRRC8A, LRRC8B, LRRC8C, LRRC8D, LRRCC1, LRRFIP1, LRRFIP2, LRRIQ1,
LRRIQ3, LRSAM1, LRTOMT, LRWD1, LSG1, LSM1, LSM10, LSM11, LSM14A, LSM14B, LSM2, LSM3, LSM4, LSM5, LSM6, LSM7, LSM8, LSR, LTA4H, LTAP1, LTB4R2, LTBP1, LTBP3, LTBP4, LTK,
LTN1, LTO1, LTV1, LUC7L, LUC7L2, LUC7L3, LYAR, LYLDT1, LYPD1, LYPD5, LYPLA2, LYPLAL1, LYRM1, LYRM2, LYRM4, LYRM7, LYSET, LYSMD1, LYSMD2, LYSMD3, LYST, LZIC, LZTFL1, LZTR1, LZTS3,
M6PR, MACC1, MACO1, MACROD1, MACROH2A1, MAD1L1, MAD2L1, MAD2L1BP, MADCAM1, MADD, MAEA, MAF1, MAFG, MAGED1, MAGEF1, MAGI1, MAGOH, MAGOHB, MAGT1, MAIP1, MAK16, MALSU1, MALT1, MAMDC4, MAML1,
MAML2, MAML3, MAN1A2, MAN1B1, MAN1C1, MAN2A1, MAN2B1, MAN2C1, MANBAL, MANF, MANSC1, MAP1A, MAP1LC3B, MAP1S, MAP2, MAP2K1, MAP2K2, MAP2K4, MAP2K5, MAP2K7, MAP3K10, MAP3K11, MAP3K12, MAP3K13, MAP3K2,
MAP3K20, MAP3K3, MAP3K4, MAP3K7, MAP4, MAP4K1, MAP4K3, MAP4K4, MAP4K5, MAP7, MAP7D1, MAP9, MAPDA, MAPK1, MAPK10, MAPK14, MAPK1IP1L, MAPK6, MAPK7, MAPK8, MAPK8IP3, MAPKAP1, MAPKAPK5, MAPKBP1, MAPRE1,
MAPRE2, MARCHF10, MARCHF5, MARCHF6, MARCHF7, MARCHF8, MARF1, MARK3, MARK4, MARS1, MARS2, MARVELD1, MASP2, MASTL, MAT1A, MAT2B, MATCAP2, MATN1, MATR3, MAU2, MAVS, MAX, MAZ, MB21D2, MBD1,
MBD2, MBD3, MBD3L1, MBD4, MBD5, MBD6, MBIP, MBLAC1, MBLAC2, MBOAT7, MBTD1, MBTPS1, MBTPS2, MCAT, MCC, MCCC1, MCCC2, MCEE, MCF2L, MCF2L2, MCFD2, MCM10, MCM2, MCM3, MCM3AP,
MCM4, MCM5, MCM6, MCM7, MCM8, MCM9, MCMBP, MCMDC2, MCOLN1, MCOLN2, MCPH1, MCRIP1, MCRIP2, MCRS1, MCTS1, MCUB, MDC1, MDH1, MDH1B, MDH2, MDM2, MDM4, MDN1, MDP1, MEA1,
MEAF6, MECOM, MECR, MED1, MED10, MED11, MED13, MED13L, MED14, MED15, MED16, MED17, MED18, MED19, MED20, MED21, MED22, MED23, MED24, MED25, MED26, MED27, MED28, MED29, MED30,
MED31, MED4, MED6, MED7, MED8, MED9, MEF2A, MEF2B, MEF2C, MEGF8, MEIG1, MEIOB, MEIS1, MEIS2, MELK, MEMO1, MEN1, MEOX1, MEPCE, MERTK, MESD, MEST, MET, METAP1, METAP1D,
METAP2, METTL1, METTL13, METTL14, METTL15, METTL16, METTL17, METTL18, METTL22, METTL23, METTL25, METTL25B, METTL26, METTL27, METTL2A, METTL2B, METTL3, METTL4, METTL5, METTL6, METTL8, METTL9, MEX3A, MEX3B, MFAP1,
MFAP3, MFF, MFGE8, MFN1, MFN2, MFSD1, MFSD11, MFSD12, MFSD8, MGA, MGAT1, MGAT2, MGME1, MGRN1, MGST3, MIA3, MIB1, MIB2, MICAL2, MICOS10, MICOS10-NBL1, MICOS13, MICU1, MICU2, MIDEAS,
MIEF1, MIEF2, MIEN1, MIER1, MIER3, MIF, MIF4GD, MIGA1, MIGA2, MIIP, MIMS1, MINAR2, MINDY1, MINDY2, MINDY3, MINPP1, MIOS, MIPEP, MIPOL1, MIS12, MIS18A, MIS18BP1, MISFA, MISO1, MITD1,
MITF, MIX23, MKKS, MKLN1, MKRN1, MKRN2, MKRN3, MKS1, MLC1, MLEC, MLF1, MLF2, MLH1, MLKL, MLLT1, MLLT6, MLST8, MLX, MLXIP, MLYCD, MMAB, MMACHC, MMADHC, MMP28, MMRN2,
MMS19, MMS22L, MMUT, MNAT1, MND1, MNS1, MNT, MNX1, MOAP1, MOB1A, MOB3A, MOB4, MOCS1, MOCS2, MOCS3, MOGS, MOK, MON1A, MON1B, MON2, MORC2, MORC3, MORF4L1, MORF4L2, MORN1,
MORN2, MORN3, MORN4, MORN5, MOSMO, MOSPD1, MOSPD2, MOSPD3, MOV10L1, MPC1, MPC2, MPDU1, MPHOSPH10, MPHOSPH6, MPHOSPH9, MPI, MPLKIP, MPND, MPP4, MPRIP, MPV17, MPV17L, MPV17L2, MPZL3, MRE11,
MRFAP1, MRFAP1L1, MRM1, MRM2, MRM3, MRNIP, MRO, MROH1, MROH7, MROH8, MRPL1, MRPL10, MRPL11, MRPL12, MRPL13, MRPL15, MRPL16, MRPL17, MRPL18, MRPL19, MRPL2, MRPL20, MRPL21, MRPL22, MRPL24,
MRPL27, MRPL28, MRPL3, MRPL30, MRPL32, MRPL33, MRPL34, MRPL35, MRPL36, MRPL37, MRPL38, MRPL39, MRPL4, MRPL40, MRPL42, MRPL43, MRPL44, MRPL46, MRPL47, MRPL48, MRPL49, MRPL50, MRPL51, MRPL52, MRPL53,
MRPL54, MRPL55, MRPL57, MRPL58, MRPL9, MRPS10, MRPS11, MRPS12, MRPS14, MRPS15, MRPS16, MRPS17, MRPS18A, MRPS18B, MRPS18C, MRPS2, MRPS21, MRPS22, MRPS23, MRPS24, MRPS25, MRPS26, MRPS27, MRPS28, MRPS30,
MRPS31, MRPS33, MRPS34, MRPS35, MRPS5, MRPS7, MRPS9, MRRF, MRS2, MRTFA, MRTFB, MRTO4, MSANTD2, MSANTD4, MSH2, MSH3, MSH5, MSH6, MSL1, MSL3, MSMO1, MSRA, MST1, MSTO1, MT-ATP6,
MT-CO1, MT-CO2, MT-CO3, MT-ND1, MT-ND3, MT-ND4, MT-ND4L, MT-ND5, MT1B, MT1G, MTA2, MTAP, MTBP, MTCH1, MTCH2, MTCL2, MTCP1, MTDH, MTERF1, MTERF2, MTERF3, MTERF4, MTF1, MTF2, MTFMT,
MTFP1, MTFR1L, MTFR2, MTG1, MTG2, MTHFD2L, MTHFR, MTHFS, MTHFSD, MTIF2, MTIF3, MTLN, MTM1, MTMR1, MTMR10, MTMR12, MTMR14, MTMR2, MTMR4, MTMR9, MTNAP1, MTO1, MTOR, MTPAP, MTPN,
MTR, MTRES1, MTREX, MTRF1, MTRF1L, MTRFR, MTRR, MTTP, MTX1, MTX2, MTX3, MUL1, MUS81, MUTYH, MVB12A, MVD, MVK, MVP, MXD1, MXD3, MXD4, MXI1, MYB, MYBBP1A, MYBL1,
MYCBP, MYCL, MYD88, MYDGF, MYEOV, MYG1, MYH11, MYL11, MYL12A, MYL12B, MYL3, MYL5, MYL6, MYL6B, MYNN, MYO10, MYO15B, MYO19, MYO1E, MYO1F, MYO5A, MYO5C, MYO6, MYO9A, MYO9B,
MYOCD, MYOF, MYORG, MYPOP, MYSM1, MYT1L, MZF1, MZT1, MZT2A, MZT2B, N4BP1, N4BP2L2, NAA15, NAA16, NAA20, NAA25, NAA30, NAA35, NAA38, NAA40, NAA50, NAA60, NAA80, NAALADL2, NAB2,
NABP2, NACA, NACC1, NADK, NAF1, NAGK, NAGPA, NAIF1, NANP, NANS, NAP1L1, NAP1L4, NAPA, NAPB, NAPEPLD, NAPG, NARF, NARS1, NASP, NAT1, NAT10, NAT9, NAV1, NAV2, NAXD,
NAXE, NBAS, NBDY, NBEA, NBL1, NBN, NBPF1, NBPF11, NBPF12, NBR1, NCAPD2, NCAPD3, NCAPG, NCAPG2, NCAPH, NCAPH2, NCBP1, NCBP2, NCBP2AS2, NCBP3, NCDN, NCEH1, NCK1, NCKIPSD, NCLN,
NCOA1, NCOA2, NCOA3, NCOA4, NCOA5, NCOA6, NCOA7, NCOR1, NCOR2, NCSTN, NDC1, NDC80, NDE1, NDEL1, NDOR1, NDRG2, NDST2, NDUFA10, NDUFA11, NDUFA12, NDUFA13, NDUFA2, NDUFA3, NDUFA5, NDUFA6,
NDUFA7, NDUFA8, NDUFA9, NDUFAB1, NDUFAF1, NDUFAF2, NDUFAF3, NDUFAF4, NDUFAF5, NDUFAF6, NDUFAF7, NDUFAF8, NDUFB1, NDUFB10, NDUFB2, NDUFB3, NDUFB5, NDUFB6, NDUFB7, NDUFB8, NDUFB9, NDUFC1, NDUFC2, NDUFC2-KCTD14, NDUFS1,
NDUFS2, NDUFS3, NDUFS4, NDUFS5, NDUFS6, NDUFS7, NDUFS8, NDUFV1, NDUFV3, NEB, NECAB3, NECAP1, NECAP2, NECTIN1, NECTIN2, NECTIN3, NEDD1, NEDD8, NEDD8-MDP1, NEIL1, NEIL3, NEK1, NEK11, NEK2, NEK4,
NEK6, NEK7, NEK8, NEK9, NELFA, NELFB, NELFE, NEMF, NEMP1, NEMP2, NENF, NEO1, NET1, NETO1, NETO2, NEU1, NEURL2, NEURL4, NF1, NF2, NFAT5, NFATC2IP, NFATC3, NFE2L1, NFE2L2,
NFIC, NFKB1, NFKB2, NFKBIA, NFKBIB, NFKBID, NFKBIL1, NFRKB, NFS1, NFX1, NFXL1, NFYA, NFYB, NFYC, NGDN, NGLY1, NGRN, NHEJ1, NHLRC2, NHLRC3, NHP2, NHSL1, NICN1, NID2, NIF3L1,
NIFK, NIP7, NIPA2, NIPAL1, NIPAL3, NIPBL, NIPSNAP1, NIPSNAP2, NIT1, NIT2, NKAIN4, NKAP, NKAPD1, NKIRAS1, NKIRAS2, NKTR, NKX2-3, NKX3-1, NLE1, NLGN1, NLGN2, NLK, NMB, NMD3, NME1,
NME2, NME3, NME5, NME6, NME7, NMNAT1, NMRAL1, NMRK1, NMT1, NOA1, NOAZFP, NOB1, NOC2L, NOC3L, NOC4L, NOD1, NOL10, NOL11, NOL12, NOL6, NOL7, NOL8, NOL9, NOLC1, NOM1,
NOP10, NOP14, NOP16, NOP2, NOP53, NOP56, NOP58, NOP9, NOPCHAP1, NOS1, NOS3, NOSIP, NOXA1, NOXO1, NPAT, NPC1, NPC2, NPDC1, NPEPPS, NPFF, NPHP1, NPHP4, NPIPB2, NPLOC4, NPM1,
NPM3, NPR3, NPRL2, NPRL3, NPTN, NPW, NR1D1, NR1H2, NR1H3, NR2C1, NR2C2, NR2C2AP, NR2F2, NR6A1, NRBF2, NRDC, NRDE2, NRF1, NRG1, NRGN, NRL, NRM, NRP1, NRP2, NRROS,
NRSN2, NRXN1, NSA2, NSD2, NSD3, NSDHL, NSFL1C, NSL1, NSMAF, NSMCE1, NSMCE2, NSMCE3, NSMCE4A, NSRP1, NSUN2, NSUN3, NSUN4, NSUN5, NSUN6, NT5C, NT5C2, NT5C3A, NT5C3B, NT5DC2, NTAN1,
NTHL1, NTM, NTMT1, NTPCR, NTSR1, NUB1, NUBP1, NUBP2, NUBPL, NUCB1, NUCB2, NUCKS1, NUCLEOLIN, NUDC, NUDCD1, NUDCD2, NUDCD3, NUDT1, NUDT12, NUDT13, NUDT15, NUDT16, NUDT16L1, NUDT19, NUDT2,
NUDT21, NUDT22, NUDT3, NUDT5, NUDT6, NUDT7, NUDT8, NUDT9, NUF2, NUFIP1, NUFIP2, NUMA1, NUMBL, NUP107, NUP133, NUP153, NUP155, NUP160, NUP188, NUP205, NUP210, NUP214, NUP35, NUP37, NUP42,
NUP43, NUP50, NUP54, NUP58, NUP62, NUP85, NUP88, NUP93, NUP98, NUS1, NUSAP1, NUTF2, NUTM1, NVL, NXF1, NXT1, NXT2, OARD1, OAZ1, OAZ3, OBI1, OCEL1, OCIAD1, OCRL, ODAD3,
ODAD4, ODC1, ODF1, ODF2, ODF2L, ODR4, OFD1, OGA, OGDH, OGFOD1, OGFOD2, OGFOD3, OGG1, OIP5, OPA1, OPA3, OPTN, OR10A3, OR10C1, OR10G3, OR4A5, OR52E5, OR8K1, OR8K3, ORC1,
ORC2, ORC3, ORC4, ORC5, ORC6, ORMDL1, ORMDL2, ORMDL3, OS9, OSBPL11, OSBPL2, OSBPL7, OSBPL8, OSBPL9, OSCAR, OSCP1, OSER1, OSGEP, OSGEPL1, OSMR, OST4, OSTC, OSTF1, OTOP2, OTUB1,
OTUD3, OTUD4, OTUD5, OTUD6B, OTUD7B, OTULIN, OXA1L, OXLD1, OXNAD1, OXSM, OXSR1, P2RY11, P3H1, P3H4, P4HA1, P4HB, P4HTM, PA2G4, PAAF1, PAAT, PABIR1, PABIR2, PABPC1, PABPC1L, PABPN1,
PACC1, PACRG, PACRGL, PACS2, PACSIN1, PAF1, PAFAH1B2, PAFAH2, PAGR1, PAICS, PAIP1, PAIP2, PAK1IP1, PAK2, PAK4, PALB2, PALM2AKAP2, PALS1, PAM16, PAN2, PAN3, PANK2, PANK3, PANK4, PANX1,
PAPOLA, PAPOLG, PAPSS1, PAQR3, PARD3B, PARD6A, PARD6B, PARG, PARK7, PARL, PARN, PARP1, PARP10, PARP2, PARP3, PARP4, PARP6, PARPBP, PARS2, PASK, PATL1, PATZ1, PAWR, PAX1, PAXBP1,
PAXIP1, PBK, PBLD, PBRM1, PBX1, PBX2, PBXIP1, PC, PCBD2, PCBP1, PCBP2, PCCA, PCCB, PCDH1, PCDHGA7, PCDHGB1, PCDHGC3, PCED1A, PCED1B, PCGF1, PCGF6, PCID2, PCIF1, PCK1, PCK2,
PCLAF, PCLO, PCM1, PCMT1, PCMTD1, PCNA, PCNP, PCNT, PCNX2, PCNX3, PCNX4, PCP4L1, PCSK6, PCSK7, PCTP, PCYOX1L, PCYT1A, PCYT2, PDAP1, PDCD10, PDCD11, PDCD2, PDCD2L, PDCD5, PDCD6,
PDCD6IP, PDCD7, PDCL, PDCL3, PDE12, PDE6D, PDE7A, PDF, PDGFRB, PDHA1, PDHB, PDHX, PDIA3, PDIA4, PDIA5, PDIK1L, PDK1, PDK2, PDLIM7, PDPK1, PDPR, PDRG1, PDS5A, PDSS1, PDSS2,
PDXDC1, PDXK, PDXP, PDZD11, PDZD8, PEA15, PEAK1, PEBP1, PEBP4, PEDS1, PEDS1-UBE2V1, PEF1, PELI1, PELP1, PEMT, PEPD, PER1, PES1, PET100, PET117, PEX1, PEX10, PEX11A, PEX11B, PEX12,
PEX13, PEX14, PEX16, PEX19, PEX2, PEX26, PEX3, PEX39, PEX6, PEX7, PF4, PFAS, PFDN1, PFDN2, PFDN4, PFDN5, PFDN6, PFKFB1, PFKFB3, PFKL, PFKM, PFKP, PFN4, PGAM1, PGAM5,
PGAP2, PGAP3, PGAP4, PGBD1, PGBD2, PGBD4, PGD, PGGT1B, PGK1, PGLS, PGM2, PGM2L1, PGP, PGPEP1, PGRMC2, PGS1, PHACTR2, PHACTR4, PHAF1, PHAX, PHB1, PHB2, PHC1, PHC3, PHF1,
PHF12, PHF13, PHF14, PHF19, PHF20L1, PHF21A, PHF21B, PHF23, PHF5A, PHF6, PHF7, PHF8, PHGR1, PHIP, PHKA2, PHKB, PHKG2, PHLDB3, PHLPP1, PHLPP2, PHOSPHO2, PHPT1, PHRF1, PHTF1, PHTF2,
PHYH, PHYHD1, PHYHIP, PI4K2A, PI4KA, PI4KB, PIAS1, PIAS3, PIAS4, PIBF1, PICK1, PIDD1, PIERCE1, PIERCE2, PIF1, PIGA, PIGB, PIGBOS1, PIGC, PIGF, PIGG, PIGH, PIGK, PIGL, PIGM,
PIGN, PIGO, PIGP, PIGQ, PIGS, PIGT, PIGU, PIGV, PIGW, PIGX, PIGY, PIH1D1, PIH1D2, PIK3C2A, PIK3C3, PIK3CA, PIK3CB, PIK3CG, PIK3R1, PIK3R3, PIK3R4, PIKFYVE, PIM1, PIM3, PIMREG,
PIN1, PIN4, PINK1, PINLYP, PINX1, PIP4K2A, PIP4K2C, PIP4P1, PIP5K1A, PIP5KL1, PIPOX, PISD, PITHD1, PITPNB, PITPNC1, PITPNM1, PITRM1, PITX1, PIWIL1, PJA2, PJVK, PKD2, PKIB, PKIG, PKMYT1,
PKN2, PKN3, PLA1A, PLA2G15, PLA2G6, PLAA, PLAG1, PLAGL2, PLAUR, PLBD2, PLCB1, PLCB2, PLCB4, PLCD3, PLCG1, PLCG2, PLCXD2, PLD1, PLD3, PLEC, PLEKHA1, PLEKHA4, PLEKHA5, PLEKHA7, PLEKHA8,
PLEKHB1, PLEKHB2, PLEKHF2, PLEKHG2, PLEKHG4, PLEKHH3, PLEKHJ1, PLEKHM3, PLGRKT, PLK1, PLK4, PLOD3, PLPBP, PLPP5, PLPP6, PLPP7, PLRG1, PLS1, PLSCR1, PLSCR4, PLXDC1, PLXND1, PMEL, PMF1, PMM2,
PMP22, PMPCA, PMPCB, PMS1, PMS2, PNISR, PNKD, PNKP, PNMA2, PNN, PNO1, PNPLA1, PNPLA4, PNPLA6, PNPLA7, PNPLA8, PNPO, PNPT1, PNRC2, POC1A, POC1B, POC1B-GALNT4, POC5, POFUT1, POFUT2,
POFUT4, POGLUT1, POGLUT2, POGZ, POLA1, POLA2, POLB, POLD1, POLD2, POLD3, POLD4, POLDIP2, POLDIP3, POLE, POLE2, POLE3, POLE4, POLG, POLG2, POLH, POLK, POLL, POLM, POLN, POLQ,
POLR1A, POLR1B, POLR1C, POLR1D, POLR1E, POLR1F, POLR1G, POLR1H, POLR2A, POLR2B, POLR2C, POLR2D, POLR2E, POLR2F, POLR2G, POLR2H, POLR2I, POLR2J, POLR2J2, POLR2J3, POLR2K, POLR2L, POLR2M, POLR3A, POLR3B,
POLR3C, POLR3D, POLR3E, POLR3F, POLR3G, POLR3K, POLRMT, POM121, POM121C, POM121L2, POMGNT1, POMGNT2, POMK, POMP, POMT1, POMT2, POMZP3, POP1, POP4, POP5, POP7, POR, PORCN, POT1, POU2F1,
POU2F2, POU2F3, PPA1, PPA2, PPAN, PPARD, PPAT, PPCDC, PPCS, PPFIA1, PPFIA2, PPHLN1, PPIA, PPIB, PPID, PPIE, PPIF, PPIG, PPIH, PPIL1, PPIL2, PPIL3, PPIL4, PPIP5K2, PPM1B,
PPM1D, PPM1H, PPM1J, PPM1L, PPME1, PPOX, PPP1CA, PPP1R10, PPP1R11, PPP1R12A, PPP1R12B, PPP1R12C, PPP1R13L, PPP1R14B, PPP1R15B, PPP1R16A, PPP1R21, PPP1R35, PPP1R37, PPP1R3B, PPP1R3C, PPP1R3D, PPP1R3F, PPP1R7, PPP1R8,
PPP2CA, PPP2CB, PPP2R1A, PPP2R1B, PPP2R2B, PPP2R2D, PPP2R3B, PPP2R3C, PPP2R5A, PPP2R5B, PPP2R5C, PPP2R5E, PPP3CB, PPP3R1, PPP4C, PPP4R3A, PPP4R3B, PPP5C, PPP5D1P, PPP6C, PPP6R1, PPP6R2, PPP6R3, PPRC1, PPT1,
PPT2, PPTC7, PPWD1, PQBP1, PRADC1, PRAF2, PRC1, PRCC, PRCP, PRDM10, PRDM11, PRDM15, PRDM16, PRDM2, PRDM4, PRDX3, PRDX4, PRDX5, PRDX6, PREB, PRELID1, PRELID3B, PREP, PREPL, PRH1,
PRICKLE4, PRIM1, PRIM2, PRKAA1, PRKAB1, PRKAB2, PRKACB, PRKAG1, PRKAG3, PRKAR1A, PRKAR1B, PRKAR2A, PRKAR2B, PRKCA, PRKCE, PRKCI, PRKCSH, PRKCZ, PRKDC, PRKN, PRKRA, PRKRIP1, PRMT1, PRMT2, PRMT3,
PRMT5, PRMT6, PRMT7, PRMT9, PROKR1, PRORP, PROSER1, PROSER2, PROSER3, PROX1, PRP4K, PRPF18, PRPF19, PRPF3, PRPF31, PRPF38A, PRPF38B, PRPF39, PRPF4, PRPF40A, PRPF40B, PRPF6, PRPF8, PRPS1, PRPSAP1,
PRPSAP2, PRR11, PRR12, PRR13, PRR14, PRR14L, PRR29, PRR3, PRR4, PRRC1, PRRC2A, PRRC2B, PRRC2C, PRRG2, PRRG4, PRRT1, PRRT1B, PRRT3, PRSS27, PRSS35, PRSS51, PRUNE1, PSAP, PSCA, PSD,
PSEN1, PSENEN, PSIP1, PSKH1, PSMA1, PSMA2, PSMA3, PSMA4, PSMA5, PSMA6, PSMA7, PSMB1, PSMB10, PSMB3, PSMB4, PSMB5, PSMB6, PSMB7, PSMC1, PSMC2, PSMC3, PSMC3IP, PSMC4, PSMC5, PSMC6,
PSMD1, PSMD10, PSMD11, PSMD12, PSMD13, PSMD14, PSMD2, PSMD3, PSMD4, PSMD5, PSMD6, PSMD7, PSMD8, PSMD9, PSME1, PSME2, PSME3, PSME3IP1, PSME4, PSMF1, PSMG1, PSMG2, PSMG3, PSMG4, PSPC1,
PSPH, PSPN, PSRC1, PSTK, PTAR1, PTBP1, PTCD1, PTCD2, PTCD3, PTCH1, PTDSS1, PTDSS2, PTEN, PTGES2, PTGES3, PTGES3L, PTGR3, PTH1R, PTK2, PTK2B, PTK6, PTMA, PTOV1, PTPA, PTPDC1,
PTPMT1, PTPN1, PTPN11, PTPN12, PTPN13, PTPN18, PTPN2, PTPN21, PTPN23, PTPN4, PTPN9, PTPRA, PTPRQ, PTRH1, PTRH2, PTRHD1, PTS, PTTG1IP, PUF60, PUM2, PUM3, PURA, PURB, PURG, PUS1,
PUS10, PUS3, PVR, PWP1, PWWP2A, PWWP3A, PXMP2, PXMP4, PXT1, PYCR2, PYCR3, PYGB, PYGO2, PYM1, PYROXD1, PYROXD2, PYURF, QARS1, QDPR, QPCTL, QRICH1, QRICH2, QRSL1, QSER1, QSOX1,
QSOX2, QTRT1, QTRT2, R3HCC1, R3HCC1L, R3HDM1, R3HDM2, RAB10, RAB11A, RAB11B, RAB11FIP2, RAB11FIP5, RAB12, RAB13, RAB14, RAB18, RAB1A, RAB1B, RAB21, RAB22A, RAB23, RAB24, RAB25, RAB27A, RAB28,
RAB29, RAB2A, RAB2B, RAB30, RAB33B, RAB34, RAB35, RAB3C, RAB3GAP1, RAB3GAP2, RAB3IL1, RAB40B, RAB40C, RAB4B, RAB5A, RAB5B, RAB5C, RAB5IF, RAB6A, RAB7A, RAB8A, RAB8B, RABAC1, RABEP1, RABEP2,
RABEPK, RABGAP1L, RABGEF1, RABGGTA, RABGGTB, RABIF, RABL2A, RABL2B, RABL3, RABL6, RAC1, RAC3, RACGAP1, RACK1, RAD1, RAD17, RAD18, RAD21, RAD23A, RAD23B, RAD50, RAD51, RAD51AP1, RAD51B, RAD51C,
RAD51D, RAD52, RAD54B, RAD54L, RAD9A, RAD9B, RAE1, RAF1, RAG1, RAG2, RALA, RALBP1, RALGAPA1, RALGAPA2, RALGAPB, RALGDS, RALGPS1, RALY, RALYL, RAMAC, RAMP1, RANBP1, RANBP10, RANBP17, RANBP2,
RANBP3, RANBP6, RANBP9, RANGAP1, RAP1A, RAP2A, RAP2B, RAP2C, RAPGEF3, RAPGEF6, RARB, RARS1, RARS2, RASA1, RASAL2, RASGEF1A, RASGEF1B, RASGRP2, RASL10A, RASSF4, RASSF8, RAVER1, RB1, RB1CC1, RBAK,
RBAK-RBAKDN, RBBP4, RBBP5, RBBP8, RBBP8NL, RBBP9, RBCK1, RBFA, RBIS, RBKS, RBL1, RBL2, RBM10, RBM12, RBM12B, RBM14, RBM15, RBM15B, RBM17, RBM18, RBM19, RBM20, RBM22, RBM25, RBM26,
RBM27, RBM28, RBM3, RBM33, RBM34, RBM39, RBM4, RBM41, RBM42, RBM45, RBM47, RBM48, RBM4B, RBM5, RBM6, RBM7, RBM8A, RBMX2, RBPJ, RBPMS, RBSN, RBX1, RC3H1, RC3H2, RCAN1,
RCBTB1, RCC1, RCC1L, RCC2, RCCD1, RCE1, RCHY1, RCOR1, RDH10, RDH11, RDH14, RDM1, RECQL, RECQL4, RECQL5, REEP6, RELA, RELCH, REM1, REPIN1, REPS1, RER1, RERE, RERGL, RETREG2,
RETREG3, RETSAT, REV1, REX1BD, REXO1, REXO2, REXO4, REXO5, RFC1, RFC2, RFC3, RFC4, RFC5, RFK, RFNG, RFT1, RFWD3, RFX1, RFX2, RFX3, RFX5, RFX7, RFXANK, RFXAP, RGL1
